Organism: Homo sapiens
Source: Human Phenotype Ontology gene annotations

Genes with this phenotype in their diseases (32):
- GBA1 (glucosylceramidase beta 1): Fetal Gaucher disease (ORPHA:85212, very frequent)
- OSTM1 (osteoclastogenesis associated transmembrane protein 1): autosomal recessive osteopetrosis 5 (OMIM:259720)
- RMND1 (required for meiotic nuclear division 1 homolog): combined oxidative phosphorylation defect type 11 (OMIM:614922, 1/5)
- CALCRL (calcitonin receptor like receptor): lymphatic malformation 8 (OMIM:618773)
- ESCO2 (establishment of sister chromatid cohesion N-acetyltransferase 2): Roberts-SC phocomelia syndrome (OMIM:268300, occasional)
- GRIP1 (glutamate receptor interacting protein 1): Fraser syndrome 3 (OMIM:617667, 2/3)
- PHGDH (phosphoglycerate dehydrogenase): Neu-Laxova syndrome 1 (OMIM:256520)
- NEK8 (NIMA related kinase 8): renal-hepatic-pancreatic dysplasia 2 (OMIM:615415, 2/2)
- FLNA (filamin A): Melnick-Needles syndrome (OMIM:309350); otopalatodigital syndrome type 2 (OMIM:304120)
- ALPL (alkaline phosphatase, biomineralization associated): infantile hypophosphatasia (OMIM:241500)
- TRIP11 (thyroid hormone receptor interactor 11): achondrogenesis type IA (OMIM:200600)
- SLC35D1 (solute carrier family 35 member D1): schneckenbecken dysplasia (OMIM:269250)
- IL6ST (interleukin 6 cytokine family signal transducer): Stuve-Wiedemann syndrome 2 (OMIM:619751, 1/6)
- PTH1R (parathyroid hormone 1 receptor): chondrodysplasia Blomstrand type (OMIM:215045, 1/1)
- LGI4 (leucine rich repeat LGI family member 4): arthrogryposis multiplex congenita 1, neurogenic, with myelin defect (OMIM:617468, 2/9)
- COL2A1 (collagen type II alpha 1 chain): Torrance type platyspondylic dysplasia (OMIM:151210, 1/2); achondrogenesis type II (OMIM:200610)
- CENPF (centromere protein F): Stromme syndrome (OMIM:243605)
- FLNB (filamin B): atelosteogenesis type I (OMIM:108720)
- POR (cytochrome p450 oxidoreductase): Congenital adrenal hyperplasia due to cytochrome P450 oxidoreductase deficiency (ORPHA:95699, occasional)
- COL11A1 (collagen type XI alpha 1 chain): fibrochondrogenesis 1 (OMIM:228520)
- GDF5 (growth differentiation factor 5): acromesomelic dysplasia 2A (OMIM:200700)
- NSDHL (NAD(P) dependent 3-beta-hydroxysteroid dehydrogenase NSDHL): CHILD syndrome (OMIM:308050)
- MUSK (muscle associated receptor tyrosine kinase): fetal akinesia deformation sequence 1 (OMIM:208150)
- RNU4ATAC (RNA, U4atac small nuclear): microcephalic osteodysplastic primordial dwarfism type I (OMIM:210710)
- PITX1 (paired like homeodomain 1): clubfoot (OMIM:119800, 1/3)
- HYLS1 (HYLS1 centriolar and ciliogenesis associated): hydrolethalus syndrome 1 (OMIM:236680, 41/56)
- LBR (lamin B receptor): Greenberg dysplasia (OMIM:215140, 2/2)
- CEP55 (centrosomal protein 55): multinucleated neurons-anhydramnios-renal dysplasia-cerebellar hypoplasia-hydranencephaly syndrome (OMIM:236500, 6/12)
- ZMPSTE24 (zinc metallopeptidase STE24): restrictive dermopathy 1 (OMIM:275210)
- WT1 (WT1 transcription factor): Meacham Winn Culler Syndrome (OMIM:608978, 1/13)
- SLC26A2 (solute carrier family 26 member 2): achondrogenesis type IB (OMIM:600972); atelosteogenesis type II (OMIM:256050, 2/3)
- CEP120 (centrosomal protein 120): short-rib thoracic dysplasia 13 with or without polydactyly (OMIM:616300, 1/2)

Phenotype: Stillbirth
Death of the fetus in utero after at least 22 weeks of gestation.
Identifier: HP:0003826
Synonyms: Late fetal death; Late foetal death; Stillborn
Parent terms: is a Prenatal death
